Organism: Mus musculus
Source: miEAA, TransmiR Transcription factors precursor

microRNAs (94):
- mmu-mir-652
- mmu-mir-707
- mmu-mir-33
- mmu-mir-6987
- mmu-mir-7085
- mmu-mir-5620
- mmu-mir-6983
- mmu-mir-343
- mmu-mir-7073
- mmu-mir-7214
- mmu-mir-7a-1
- mmu-mir-7666
- mmu-mir-6954
- mmu-mir-331
- mmu-mir-676
- mmu-mir-6998
- mmu-mir-497b
- mmu-mir-106b
- mmu-mir-22
- mmu-mir-1933
- mmu-mir-6910
- mmu-mir-1291
- mmu-mir-6956
- mmu-mir-3099
- mmu-mir-7236
- mmu-mir-6943
- mmu-mir-25
- mmu-mir-145a
- mmu-mir-8106
- mmu-mir-7231
- mmu-mir-3062
- mmu-mir-143
- mmu-mir-7021
- mmu-mir-92b
- mmu-mir-101c
- mmu-mir-126a
- mmu-mir-7688
- mmu-mir-93
- mmu-mir-7662
- mmu-mir-15b
- mmu-mir-1306
- mmu-mir-497a
- mmu-mir-5131
- mmu-mir-3104
- mmu-mir-16-2
- mmu-mir-7216
- mmu-mir-5100
- mmu-mir-148b
- mmu-mir-8114
- mmu-mir-7067
- mmu-mir-185
- mmu-mir-26a-1
- mmu-mir-12197
- mmu-mir-1982
- mmu-mir-6992
- mmu-mir-1941
- mmu-mir-7089
- mmu-mir-12196
- mmu-mir-3067
- mmu-mir-339
- mmu-mir-7119
- mmu-mir-677
- mmu-mir-3473d
- mmu-mir-6335
- mmu-mir-9769
- mmu-mir-713
- mmu-mir-128-1
- mmu-mir-195a
- mmu-mir-130c
- mmu-mir-7687
- mmu-mir-5615-2
- mmu-mir-7648
- mmu-mir-6387
- mmu-mir-7088
- mmu-mir-7224
- mmu-mir-709
- mmu-mir-103-2
- mmu-mir-5113
- mmu-mir-30c-1
- mmu-mir-301a
- mmu-mir-6402
- mmu-mir-3618
- mmu-mir-7017
- mmu-mir-3084-2
- mmu-mir-30e
- mmu-mir-12195
- mmu-mir-6352
- mmu-mir-3097
- mmu-mir-671
- mmu-mir-7028
- mmu-mir-3069
- mmu-mir-5133
- mmu-mir-3572
- mmu-mir-7036b

microRNA set: Pknox1
